GO term: IPAF inflammasome complex
Species: Gallus gallus
Database: Gene Ontology annotations
Description: An inflammasome complex that consists of three components, IPAF, NAIP and caspase-1, and includes among its functions the sensing of flagellin derived from Legionella pneumophila, Salmonella typhimurium, Pseudomonas aeruginosa and Shigella flexneri.
Identifier: GO:0072557
Parent terms: is a canonical inflammasome complex
Aspect: cellular component
Evidence codes: IBA biological aspect of ancestor

Genes annotated directly (1):
- CASP1 (caspase 1): part of, IBA
